ZBTB25 (Homo sapiens): relations recorded in curated interaction databases

ZBTB25 interacts with APIP (IntAct/BioGRID) [PMID 25416956]; CARNMT1 (IntAct/BioGRID) [PMID 26186194, 28514442, 33961781]; COIL (IntAct/BioGRID/HPRD) [PMID 16713569]; CRACR2B (IntAct/BioGRID) [PMID 32296183]; CTNNB1 (BioGRID) [PMID 33961781]; CYP2J2 (IntAct/BioGRID) [PMID 21988832]; CYSRT1 (IntAct/BioGRID) [PMID 32296183]; DDIT3 (IntAct/BioGRID) [PMID 25416956]; ELP6 (IntAct/BioGRID) [PMID 26186194, 28514442, 33961781]; FCGR3A (IntAct/BioGRID) [PMID 21988832]; FHL2 (IntAct/BioGRID) [PMID 21516116]; HCLS1 (IntAct/BioGRID) [PMID 20211142]; HOMEZ (BioGRID) [PMID 32296183]; HSBP1 (IntAct/BioGRID) [PMID 32296183]; HSPA5 (IntAct/BioGRID) [PMID 26496610]; HTRA2 (IntAct) [PMID 32814053]; JPH3 (IntAct) [PMID 32814053]; KCTD1 (IntAct/BioGRID) [PMID 25416956]; KCTD9 (IntAct/BioGRID) [PMID 32296183]; KRTAP10-8 (IntAct/BioGRID) [PMID 32296183]; KRTAP17-1 (IntAct/BioGRID) [PMID 32296183]; KXD1 (IntAct/BioGRID/HPRD) [PMID 16189514]; LZTS2 (IntAct/BioGRID) [PMID 25416956]; MAPK9 (IntAct/BioGRID/HPRD) [PMID 16189514]; MDFI (IntAct/BioGRID/HPRD) [PMID 16189514].
ZBTB25 interacts with PCBD1 (IntAct/BioGRID) [PMID 20211142]; PNMA5 (IntAct/BioGRID) [PMID 25416956, 31515488]; POC5 (IntAct) [PMID 35709258]; SEPHS1 (IntAct/BioGRID) [PMID 21516116, 25416956, 32296183]; SORBS3 (IntAct/BioGRID/HPRD) [PMID 16189514]; SPRED1 (IntAct) [PMID 32814053]; SSX3 (IntAct/BioGRID) [PMID 20211142]; SUMO2 (BioGRID) [PMID 19394292]; TARDBP (IntAct) [PMID 32814053]; TBC1D5 (IntAct/BioGRID) [PMID 32296183]; TNIP1 (IntAct/BioGRID) [PMID 25416956, 32296183]; TP53BP1 (IntAct/BioGRID) [PMID 29656893]; TRAF2 (IntAct/BioGRID/HPRD) [PMID 16189514, 25416956]; TRAF6 (IntAct/BioGRID) [PMID 32296183]; TSSK3 (IntAct/BioGRID) [PMID 25416956]; VCP (IntAct/BioGRID) [PMID 32296183]; VEGFD (BioGRID) [PMID 26264872]; VMAC (IntAct/BioGRID) [PMID 32296183]; ZBTB1 (IntAct/BioGRID) [PMID 20211142, 32296183]; ZBTB2 (IntAct/BioGRID) [PMID 32296183, 33961781].